Organism: Homo sapiens
Source: Harmonizome dataset HMDB Metabolites of Enzymes
Set type: metabolite
Association: protein-metabolite associations by manual literature curation
Measurement: association by literature curation

Genes (34):
LIPE, MOGAT1, MOGAT2, PNLIPRP1, PNLIP, LIPC, CPT1A, LIPF, CEL, CPT1B, SLC27A1, P4HB, PNLIPRP2, CES1, DGAT2, MOGAT3, APOA5, CD36, MTTP, CPT2, LIPG, CETP, APOE, APOA1, PNPLA3,
APOC3, MGLL, DGAT1, PLB1, LIPA, LPL, PNPLA4, APOA4, APOB

Gene set: TG(22:5(4Z,7Z,10Z,13Z,16Z)/18:1(11Z)/18:4(6Z,9Z,12Z,15Z))
Link: http://www.hmdb.ca/metabolites/HMDB54983
